Gene set: basal
Species: Homo sapiens
Database: Harmonizome dataset GeneRIF Biological Term Annotations
Description: Basal is a geometric modifier describing areas associated with the base of an organism or organism part. For example, basal ganglia. (Experimental Factor Ontology, EFO_0001654)
Set type: biological term
Association: gene-biological term associations from literature-supported statements describing functions of genes
Measurement: association by literature curation

Genes (934):
ABCB1, ABCB11, ABCC1, ABCG2, ABHD5, ACACA, ACE, ACHE, ACTA2, ACTB, ACVR2A, ACVR2B, ADAM10, ADAM12, ADAM17, ADCY10, ADH4, ADIPOQ, ADORA2A, ADRA1A, ADRA1D, AGER, AGRN, AGT, AGTR1,
AHR, AHRR, AKT1, AKT2, AKT3, ALDH2, ALMS1, ALOX15, ALOX5, ALX3, ALX4, AMH, ANGPT1, ANGPT2, APEX1, APOB, APOC3, APOE, APP, APPL1, AQP1, AR, AREG, ARHGAP44, ARHGDIA,
ARHGEF25, ARNT, ARR3, AS3MT, ASIP, ASPG, ATF2, ATF4, ATF5, ATM, ATP2B2, ATP2C1, ATP4A, ATP8B1, AURKA, BACE1, BAX, BBS10, BBS12, BBS5, BCAR3, BCL2, BCL2L1, BCL2L14, BCL3,
BDKRB2, BDNF, BIRC5, BMI1, BMP2, BMP4, BMP7, BNC1, BNIP3, BPI, BRAF, BRCA1, BRCA2, BSCL2, BTG2, C5AR1, C9orf72, CACNA1C, CACNG2, CACNG3, CACNG4, CALR, CAMK1, CAMKK2, CAMP,
CASK, CASP10, CASP3, CASP8, CASR, CAST, CAT, CAV1, CAV2, CBL, CC2D2A, CCK, CCL11, CCL17, CCL2, CCL20, CCL3, CCL5, CCL7, CCN1, CCN2, CCND1, CCP110, CCR5, CD1A,
CD1D, CD24, CD274, CD38, CD3E, CD40, CD44, CD68, CDC37, CDH1, CDH13, CDH2, CDH3, CDH5, CDK18, CDK2, CDK5R1, CDK9, CDKN1A, CDKN2A, CDX2, CEBPA, CEBPB, CENPW, CEP290,
CFH, CFL1, CFLAR, CFTR, CGB3, CHAT, CHGA, CHL1, CHRNA7, CHRNA9, CKAP4, CLASP1, CLASP2, CLCN3, CLDN1, CLEC1B, CLPTM1L, CLTC, CLU, CNR1, COL17A1, COL1A1, COL1A2, COL6A1, COL6A6,
COMT, CPSF3, CRABP1, CREB1, CREBBP, CREM, CRK, CRKL, CRP, CSF2, CSNK2A1, CSPG4, CTCF, CTNNB1, CTNNBIP1, CX3CL1, CXADR, CXCL10, CXCL11, CXCL12, CXCL16, CXCL8, CXCR3, CXCR4, CYBA,
CYBB, CYLD, CYP17A1, CYP19A1, CYP1A2, CYP21A2, CYP24A1, CYP26A1, CYP4A11, DAB1, DACT1, DBH, DBN1, DDAH2, DDC, DDR1, DDX3X, DDX5, DEFB1, DEFB4A, DFFA, DLL4, DLX3, DNAJA3, DPP4,
DPYSL2, DPYSL3, DR1, DRD2, DRG2, DSG1, DSG2, DSG3, DST, E2F1, E2F5, EDEM1, EDN1, EDNRA, EDNRB, EGF, EGFR, EGR1, EIF2A, EIF2AK1, EIF2AK2, EIF2AK3, EIF4G1, ELF5, ELK1,
ELMO3, ENG, EOMES, EP300, EP400, EPAS1, EPCAM, EPHX1, ERBB2, ERBB3, ERCC2, ERCC3, ERCC6, ERN1, ERRFI1, ESCO2, ESR1, ESR2, ETS1, EZH2, EZR, F2, F2R, F2RL1, F3,
FABP7, FAP, FAS, FASLG, FBN3, FBXL5, FCER1A, FDPS, FFAR4, FGB, FGF2, FGFR2, FGG, FHIT, FHL3, FKBP5, FLG, FLT4, FNDC5, FOS, FOSB, FOXA1, FOXA2, FOXP2, FOXP3,
FSHB, FSHR, FST, FSTL3, FTL, FTO, FURIN, FYN, FZD7, G6PC1, G6PC2, GABBR1, GABBR2, GATA1, GATA6, GC, GCG, GCH1, GDF9, GFER, GHR, GHRL, GHSR, GJB2, GJB6,
GLI1, GLI2, GLUD1, GMPR2, GNA12, GNA13, GNAQ, GNAS, GNRH2, GPX1, GPX2, GREM1, GSDME, GSK3A, GSK3B, GSTM1, GSTP1, GSTT1, GTF2B, GTF2I, GUCY2C, HAMP, HAS3, HBB, HDAC3,
HERC2, HFE, HGF, HHIP, HIF1A, HLA-DQB1, HLA-DRB1, HMGA1, HMGCR, HMMR, HMOX1, HMOX2, HNF1A, HNRNPA1, HPSE, HSD11B1, HSD11B2, HSD3B1, HSF1, HSP90AA1, HSPA1A, HSPA1B, HSPA4, HSPA5, HSPB1,
HTR1A, HTR2A, HTR7, HUNK, HYAL3, IAPP, ICAM1, IFI27, IFNA1, IFNA2, IFNB1, IFNE, IFNG, IGF1, IGF1R, IGF2BP1, IGFBP2, IGFBP3, IL10, IL11, IL15, IL1B, IL1RN, IL2, IL23A,
IL2RA, IL32, IL4, IL6, ILK, ING1, ING2, INHA, INHBA, INPPL1, INS, INSL3, IPO13, IPO7, IPO8, IPO9, IRF3, IRF4, IRS1, IRS2, ITGA5, ITGA6, ITGAV, ITGB1, ITGB3,
JAG1, JAK2, JUN, JUP, KAT5, KCNH2, KHDRBS1, KIRREL2, KIT, KIZ, KLF11, KLF2, KLK4, KRAS, KRT10, KRT14, KRT15, KRT17, KRT18, KRT19, KRT20, KRT5, KRT8, LAMA5, LAMC2,
LAMP3, LARP7, LAT, LBH, LCK, LCN2, LDB1, LEF1, LEP, LEPR, LGALS3, LGALS7, LGR5, LHB, LHCGR, LIF, LIPE, LMO4, LOX, LPL, LRAT, LRPPRC, LRRK2, LYN, MAF,
MAFF, MAOA, MAOB, MAP2K1, MAP2K2, MAP2K4, MAP2K6, MAP3K14, MAP3K7, MAPK1, MAPK10, MAPK12, MAPK14, MAPK3, MAPK7, MAPK8, MAPK9, MAPT, MAT2A, MBL2, MC1R, MC2R, MC4R, MCL1, MCM2,
MDM2, MED23, MEP1A, MEP1B, MET, MFGE8, MFN2, MGST1, MIA, MIA2, MIF, MIP, MIR101-1, MIR140, MIR149, MIR151A, MIR182, MIR200A, MIR200B, MKI67, MLH1, MLLT11, MME, MMP1, MMP13,
MMP14, MMP2, MMP28, MMP3, MMP7, MMP9, MRTFA, MRTFB, MSH2, MSH3, MSH6, MSN, MT-ND3, MT1A, MT2A, MTF1, MTHFR, MTOR, MUC1, MUC5AC, MVP, MX1, MYB, MYC, MYCN,
MYH10, MYLK, MYOD1, NAMPT, NAV3, NCAM1, NCOR1, NCOR2, NDUFA1, NEDD4, NEDD9, NES, NEUROD1, NEWENTRY, NFE2L2, NFIC, NFKB1, NFYA, NGFR, NIFK, NKRF, NKX2-1, NKX3-1, NME7, NOD2,
NOG, NOS1, NOS2, NOS3, NOTCH1, NOX4, NPPB, NPR1, NPR2, NPY, NQO1, NR1H2, NR1H3, NR1H4, NR1I3, NR3C1, NR5A1, NTN1, NTRK1, NTSR1, NUP62, OAS2, OASL, OCA2, OCLN,
OFD1, OGG1, OPN1LW, OPN1MW2, OPRM1, OPTN, ORM1, ORM2, OSM, OXT, P2RX1, P2RY1, P2RY12, PANK2, PAPPA, PARK7, PAX2, PAX6, PCDH10, PCNA, PDCD4, PDCD5, PDE9A, PDGFA, PDGFRA,
PDGFRB, PDK1, PDPN, PDZK1, PEAK1, PECAM1, PGRMC1, PHLDA1, PHLDB1, PHLDB2, PIGR, PIK3CB, PIK3CG, PIM1, PIN1, PINK1, PIR, PKP2, PLAGL1, PLAT, PLCB2, PLCD1, PLD1, PLIN1, PLK1,
PML, PNPLA2, PNPLA8, PODXL, POMC, PON1, POR, POU1F1, POU2F1, POU5F1, PPARA, PPARGC1A, PPP2CA, PRAME, PRDM1, PRDX5, PRKAA1, PRKAA2, PRKAB1, PRKAG2, PRKCA, PRKCD, PRKCZ, PRKD3, PRKG1,
PRMT5, PRNP, PROCR, PROM1, PROS1, PRRT2, PSCA, PSEN1, PTCH1, PTCH2, PTEN, PTGES, PTGFR, PTGIR, PTGS1, PTGS2, PTK2, PTPA, PTPN11, PTPRC, PTPRN, RAB5A, RAB7A, RAB8A, RAC1,
RACK1, RAD21, RAG1, RAG2, RAP1A, RAPGEF2, RAPGEF3, RARA, RARB, RARG, RASGRP1, RCOR1, RD3, RELA, REN, RET, RGR, RGS22, RGS4, RHEB, RHEBP1, RHO, RHOA, RHOB, RNASE3,
RNF114, RNF41, ROCK2, RP2, RPGR, RPGRIP1, RPGRIP1L, RPS6KB1, RUNX1, RUNX2, RUNX3, RXFP1, RXRA, RXRG, S100A6, S100B, S100G, SAFB, SAP30, SARAF, SCARB1, SCGB1D2, SCGB2A1, SCGB2A2, SCNN1B,
SCRIB, SDC1, SDC2, SELE, SELENOP, SELL, SELP, SEMA3A, SERPINB13, SERPINE1, SF1, SFTPB, SHANK2, SHH, SIRPA, SIRT1, SIRT3, SKI, SKIL, SKP2, SLC12A7, SLC19A1, SLC19A3, SLC1A3, SLC20A2,
SLC25A19, SLC26A9, SLC2A1, SLC2A10, SLC2A12, SLC2A3, SLC2A4, SLC31A1, SLC47A1, SLC6A3, SLC6A4, SLC9A1, SLC9A3, SLC9A6, SLC9A8, SLCO1B1, SMAD2, SMAD3, SMAD4, SMAD7, SMARCA1, SMARCB1, SMN1, SMO, SNAI2,
SNCA, SND1, SNX6, SOCS1, SOCS3, SOD2, SOX2, SOX9, SP1, SP3, SPARC, SPATA19, SPHK1, SPI1, SPP1, SRC, SRF, SST, SSTR1, SSTR3, STAT1, STAT3, STAT5A, STAT5B, STAT6,
STIM1, STIM2, STUB1, SUCLG1, SUFU, SUMO3, SUPV3L1, SYP, TAAR1, TAC1, TACR1, TACSTD2, TAF7, TAFAZZIN, TAOK2, TARDBP, TBC1D4, TBP, TBX2, TBX3, TCEAL7, TEAD1, TEK, TERC, TERT,
TEX101, TG, TGFB1, TGFB2, TGFBR1, TGFBR2, TGFBR3, TGIF1, TGM3, THAP1, TICAM1, TIGAR, TIMP3, TKT, TLR2, TLR3, TLR4, TNC, TNF, TNFRSF1A, TNFRSF8, TNFSF10, TNFSF11, TNNI3, TOM1L1,
TOPORS, TOR1A, TP53, TP53INP1, TP53INP2, TP63, TPSAB1, TRA, TRAF2, TREM2, TRERF1, TRPM6, TRPM8, TRPV1, TRPV4, TRPV5, TRPV6, TSC22D1, TSC22D3, TSHR, TTR, TUBB2B, TUBB3, TUBB4A, TWIST1,
TXNRD1, TYMP, TYR, TYROBP, UCP1, UGT1A1, UGT2B15, UGT2B17, ULK1, USF1, USF2, USP8, VDR, VEGFA, VEGFC, VEGFD, VHL, VIM, VRK1, VWF, WNT1, XDH, XIAP, XPA, XRCC1,
XRCC3, YY1, YY1AP1, ZEB1, ZFHX3, ZNF143, ZNF148, ZNF230, ZNF396
